MEX3B
Homo sapiens, miEAA, NPInter mature

microRNAs (191):
hsa-miR-1284, hsa-miR-224-3p, hsa-miR-4289, hsa-miR-495-3p, hsa-miR-99a-3p, hsa-miR-154-3p, hsa-miR-2054, hsa-miR-221-3p, hsa-miR-450a-5p, hsa-miR-223-3p, hsa-miR-548o-3p, hsa-miR-539-5p, hsa-miR-139-3p, hsa-miR-487a-3p, hsa-miR-340-3p, hsa-miR-126-3p, hsa-miR-577, hsa-miR-181a-2-3p, hsa-miR-548j-5p, hsa-miR-1178-3p, hsa-miR-494-3p, hsa-miR-875-3p, hsa-miR-890, hsa-miR-199b-3p, hsa-miR-302a-3p,
hsa-miR-888-3p, hsa-miR-574-3p, hsa-miR-520d-3p, hsa-miR-545-3p, hsa-miR-146a-3p, hsa-miR-26a-2-3p, hsa-miR-142-3p, hsa-miR-4302, hsa-miR-548q, hsa-miR-759, hsa-miR-186-3p, hsa-miR-362-3p, hsa-miR-20b-3p, hsa-miR-520c-3p, hsa-miR-300, hsa-miR-519c-3p, hsa-miR-301b-3p, hsa-miR-3065-3p, hsa-miR-24-1-5p, hsa-miR-20a-3p, hsa-miR-4282, hsa-miR-548a-5p, hsa-miR-450b-3p, hsa-miR-335-3p, hsa-miR-582-3p,
hsa-miR-410-3p, hsa-miR-3143, hsa-miR-523-3p, hsa-miR-30c-1-3p, hsa-miR-147a, hsa-miR-4465, hsa-miR-454-3p, hsa-miR-9-3p, hsa-miR-148a-3p, hsa-miR-130a-3p, hsa-miR-301a-3p, hsa-miR-23b-3p, hsa-miR-548x-3p, hsa-miR-374b-3p, hsa-miR-559, hsa-miR-200c-3p, hsa-miR-518d-3p, hsa-miR-607, hsa-miR-4307, hsa-miR-2117, hsa-miR-524-3p, hsa-miR-584-5p, hsa-miR-222-3p, hsa-miR-22-3p, hsa-miR-599,
hsa-miR-199a-3p, hsa-miR-3136-5p, hsa-miR-16-2-3p, hsa-miR-373-3p, hsa-miR-183-3p, hsa-miR-30b-3p, hsa-miR-3121-3p, hsa-miR-518e-3p, hsa-miR-3171, hsa-miR-105-3p, hsa-miR-548l, hsa-miR-548e-3p, hsa-miR-548w, hsa-miR-1915-3p, hsa-miR-548i, hsa-miR-24-2-5p, hsa-miR-3187-3p, hsa-miR-561-3p, hsa-miR-1305, hsa-miR-569, hsa-miR-195-3p, hsa-miR-557, hsa-miR-155-3p, hsa-miR-4255, hsa-miR-499a-3p,
hsa-miR-218-2-3p, hsa-miR-507, hsa-miR-423-3p, hsa-miR-369-3p, hsa-miR-1283, hsa-miR-7-2-3p, hsa-miR-643, hsa-miR-655-3p, hsa-miR-4273, hsa-miR-338-3p, hsa-miR-138-1-3p, hsa-miR-616-3p, hsa-miR-448, hsa-miR-548f-3p, hsa-miR-513a-3p, hsa-miR-514b-3p, hsa-miR-26b-3p, hsa-miR-548n, hsa-miR-128-3p, hsa-miR-551b-3p, hsa-miR-323b-3p, hsa-miR-372-3p, hsa-miR-519a-3p, hsa-miR-106a-3p, hsa-miR-708-3p,
hsa-miR-4311, hsa-miR-2116-3p, hsa-miR-99b-3p, hsa-miR-302d-3p, hsa-miR-30e-3p, hsa-miR-194-5p, hsa-miR-124-3p, hsa-miR-767-3p, hsa-miR-3133, hsa-miR-1245a, hsa-miR-200b-3p, hsa-miR-15a-3p, hsa-miR-203a-3p, hsa-miR-1912-3p, hsa-miR-130b-3p, hsa-miR-379-3p, hsa-miR-187-3p, hsa-miR-302b-3p, hsa-miR-622, hsa-miR-548a-3p, hsa-miR-548u, hsa-miR-4295, hsa-miR-491-3p, hsa-miR-28-3p, hsa-miR-498-5p,
hsa-miR-590-3p, hsa-miR-127-3p, hsa-miR-802, hsa-miR-429, hsa-miR-513b-5p, hsa-miR-140-3p, hsa-miR-511-5p, hsa-miR-125b-2-3p, hsa-miR-1972, hsa-miR-548k, hsa-miR-30d-3p, hsa-miR-552-3p, hsa-miR-1297, hsa-miR-381-3p, hsa-miR-500b-5p, hsa-miR-3130-3p, hsa-miR-592, hsa-miR-548b-3p, hsa-miR-518f-3p, hsa-miR-513c-5p, hsa-miR-1323, hsa-miR-522-3p, hsa-miR-7-1-3p, hsa-miR-641, hsa-miR-548d-3p,
hsa-miR-548h-5p, hsa-miR-942-5p, hsa-miR-129-2-3p, hsa-miR-30a-3p, hsa-miR-4267, hsa-miR-519b-3p, hsa-miR-4264, hsa-miR-16-1-3p, hsa-miR-941, hsa-miR-944, hsa-miR-548c-3p, hsa-miR-3163, hsa-miR-526a-5p, hsa-miR-374a-3p, hsa-miR-493-3p, hsa-miR-3123
